response to hypoxia
Xenopus tropicalis, Gene Ontology annotations

Any process that results in a change in state or activity of a cell or an organism (in terms of movement, secretion, enzyme production, gene expression, etc.) as a result of a stimulus indicating lowered oxygen tension. Hypoxia, defined as a decline in O2 levels below normoxic levels of 20.8 - 20.95%, results in metabolic adaptation at both the cellular and organismal level.

Identifier: GO:0001666
Synonyms: response to hypoxic stress; response to lowered oxygen tension
Parent terms: is a response to stress; is a response to decreased oxygen levels
Child terms with annotated genes: cellular response to hypoxia (7)
Aspect: biological process
Evidence codes: IBA biological aspect of ancestor; ISS sequence or structural similarity

Genes annotated directly (3):
- alkbh5 (alkB homolog 5, RNA demethylase): acts upstream of or within, ISS
- fundc1 (FUN14 domain containing 1): acts upstream of or within, ISS
- loxl2 (lysyl oxidase like 2): acts upstream of or within, ISS

Genes annotated directly: involved in, IBA (10):
vegfb vegfd ngb ddit4 mmp2 plekhn1 limd1 vegfa xgb wtip

Further genes annotated to more specific terms (7):
- epas1 (endothelial PAS domain protein 1)
- hif1a (hypoxia inducible factor 1 subunit alpha)
- egln2 (egl-9 family hypoxia-inducible factor 2)
- fam162a (family with sequence similarity 162 member A)
- LOC101732341 (protein FAM162A)
- egln3 (egl-9 family hypoxia-inducible factor 3)
- egln1 (egl-9 family hypoxia-inducible factor 1)
